Organism: Homo sapiens
Source: SMPDB, Enrichment Map gene sets

Genes (37):
- MAP2K6 (mitogen-activated protein kinase kinase 6)
- JUN (Jun proto-oncogene, AP-1 transcription factor subunit)
- MAPK11 (mitogen-activated protein kinase 11)
- BRAF (B-Raf proto-oncogene, serine/threonine kinase)
- GNB1 (G protein subunit beta 1)
- AKT1 (AKT serine/threonine kinase 1)
- MAPK8 (mitogen-activated protein kinase 8)
- GNGT1 (G protein subunit gamma transducin 1)
- NFKBIA (NFKB inhibitor alpha)
- MAP2K7 (mitogen-activated protein kinase kinase 7)
- NFKB2 (nuclear factor kappa B subunit 2)
- RAPGEF3 (Rap guanine nucleotide exchange factor 3)
- CHUK (component of inhibitor of nuclear factor kappa B kinase complex)
- PRKCZ (protein kinase C zeta)
- RAPGEF2 (Rap guanine nucleotide exchange factor 2)
- CDC42 (cell division cycle 42)
- IKBKB (inhibitor of nuclear factor kappa B kinase subunit beta)
- MAP2K2 (mitogen-activated protein kinase kinase 2)
- CREB1 (cAMP responsive element binding protein 1)
- PRKACB (protein kinase cAMP-activated catalytic subunit beta)
- PDPK1 (3-phosphoinositide dependent protein kinase 1)
- PARD6A (par-6 family cell polarity regulator alpha)
- ADORA2A (adenosine A2a receptor)
- PAK1 (p21 (RAC1) activated kinase 1)
- MAPK1 (mitogen-activated protein kinase 1)
- MAP3K1 (mitogen-activated protein kinase kinase kinase 1)
- GNAS (GNAS complex locus)
- RPS6KA1 (ribosomal protein S6 kinase A1)
- PIK3CA (phosphatidylinositol-4,5-bisphosphate 3-kinase catalytic subunit alpha)
- RAP1A (RAP1A, member of RAS oncogene family)
- ATF2 (activating transcription factor 2)
- BAD (BCL2 associated agonist of cell death)
- ELK1 (ETS transcription factor ELK1)
- MAP3K4 (mitogen-activated protein kinase kinase kinase 4)
- NFKB1 (nuclear factor kappa B subunit 1)
- ARHGEF7 (Rho guanine nucleotide exchange factor 7)
- HRAS (HRas proto-oncogene, GTPase)

Pathway: Intracellular Signalling Through Adenosine Receptor A2a and Adenosine
Identifier: SMP0000320
